# positive regulation of macrophage proliferation

Organism: Mus musculus
Source: Gene Ontology annotations
Aspect: biological process
Evidence codes: ISO sequence orthology

Any process that activates or increases the frequency, rate or extent of macrophage proliferation.

Genes annotated directly (2):
- Csf1 (colony stimulating factor 1 (macrophage)): involved in, ISO
- Csf1r (colony stimulating factor 1 receptor): acts upstream of, ISO | involved in, ISO

Genes annotated directly: acts upstream of, ISO (4):
- Il34 (interleukin 34)
- Mapk1 (mitogen-activated protein kinase 1)
- Mapk3 (mitogen-activated protein kinase 3)
- Ptk2 (PTK2 protein tyrosine kinase 2)

Identifier: GO:0120041
Parent terms: is a positive regulation of leukocyte proliferation; is a regulation of macrophage proliferation
Regulates: positively regulates macrophage proliferation
